Organism: Mus musculus
Source: TargetScan Mouse
Method: predicted from conserved seed matches in 3' UTRs; 8mer sites are usually the strongest, then 7mer-m8 and 7mer-A1

Predicted targets whose best site is 7mer-1a (35):
- Aff4 (AF4/FMR2 family, member 4)
- Ap5m1 (adaptor-related protein complex 5, mu 1 subunit)
- Aqp2 (aquaporin 2)
- Arl3 (ADP-ribosylation factor-like 3)
- Bicral (BRD4 interacting chromatin remodeling complex associated protein like)
- Celf2 (CUGBP, Elav-like family member 2)
- Cfap65 (cilia and flagella associated protein 65)
- Cic (capicua transcriptional repressor)
- Cpeb4 (cytoplasmic polyadenylation element binding protein 4)
- Csmd3 (CUB and Sushi multiple domains 3)
- Cxxc4 (CXXC finger 4)
- Dgcr2 (DiGeorge syndrome critical region gene 2)
- Dusp1 (dual specificity phosphatase 1)
- Exph5 (exophilin 5)
- Fam204a (family with sequence similarity 204, member A)
- Gatad2b (GATA zinc finger domain containing 2B)
- Gm15737 (predicted gene 15737)
- Gucy2f (guanylate cyclase 2f)
- Hdlbp (high density lipoprotein (HDL) binding protein)
- Hmgb1 (high mobility group box 1)
- Hs2st1 (heparan sulfate 2-O-sulfotransferase 1)
- Il1rapl1 (interleukin 1 receptor accessory protein-like 1)
- Irx2 (Iroquois homeobox 2)
- Lin7a (lin-7 homolog A, crumbs cell polarity complex component)
- Memo1 (mediator of cell motility 1)
- Neo1 (neogenin)
- Nkx1-2 (NK1 homeobox 2)
- Ppp6r3 (protein phosphatase 6, regulatory subunit 3)
- Rad23a (RAD23 homolog A, nucleotide excision repair protein)
- Ranbp10 (RAN binding protein 10)
- Septin7 (septin 7)
- Smc3 (structural maintenance of chromosomes 3)
- Sp4 (trans-acting transcription factor 4)
- Vps35 (VPS35 retromer complex component)
- Zfp521 (zinc finger protein 521)

Predicted targets whose best site is 7mer-m8 (149):
Adgrl2, Agap1, Ago2, Alkal2, Atg13, Atg5, Auts2, B430305J03Rik, Becn1, Blcap, Bub3, Cacna2d1, Camk1d, Cask, Ccdc50, Cd8b1, Cdr2l, Cenps, Cep350, Cep57, Cilp, Cngb3, Cntn3, Col4a4, Col5a3,
Cpox, Csnk2a1, Cux1, Cux2, Dgki, Dixdc1, Dlg1, Dnajb5, Dnajb9, E2f4, Ebf1, Emc2, Enah, Enc1, Entpd1, Erbin, Esrrg, Etnk1, Fbxo8, Fgf12, Fgfr1, Fndc3a, Foxo4, Fzd5, Gabrb1,
Gata6, Glis3, Gprin3, Gria1, Gtf3c2, Helz, Hmbox1, Hoxa1, Hoxd11, Hspa4l, Hycc2, Ibsp, Igf2bp2, Iqsec3, Isca1, Itch, Itpripl2, Jun, Klf12, Klhl15, Lima1, Lratd1, Lrp4, Manba, Marchf9,
Mef2a, Mnt, Mosmo, Mtcl1, Mybl1, Myl12a, Naa30, Ncoa2, Nfia, Nfyb, Nme6, Npas3, Ntmt2, Ntng1, Ntrk3, Nwd2, Patz1, Pcgf5, Pcmtd1, Pde4b, Pds5b, Pgm2l1, Pigf, Pkp4, Ppp1r9a,
Ppp4r3a, Ptbp1, Ptprk, Pxn, Rab11fip3, Raly, Rap1b, Rce1, Rhot1, Rora, Rps6ka4, Runx1t1, Rxylt1, Scaf8, Sdk2, Setd3, Sh2d2a, Sh3rf1, Slc1a2, Slc22a15, Slc4a8, Slc5a8, Slf2, Smoc1, Smyd3,
Sobp, Socs7, Spats2l, Sphkap, Srr, Srsf7, Tcf4, Tet3, Tm9sf3, Tmem170b, Tmf1, Tnpo1, Tob2, Trim44, Triobp, Tubgcp4, Utp15, Uvrag, Vkorc1l1, Xpo6, Zdhhc9, Zfc3h1, Zfp36l2, Zmat3

Predicted targets whose best site is 8mer (113):
Rps6ka3, Tcaf3, Pura, Wdr1, Gfi1, Bahd1, Vwa2, Uso1, Pgm5, St3gal4, Vti1a, Zeb2, Lrp8, Panx3, Armh4, Slc60a2b, Kif1b, Lysmd1, Ubr5, Zbtb9, Ptges3l, Gm9726, Cfl2, Adrb2, Sorbs1,
Prdm6, Slc35d1, Tbl1xr1, Dnajc13, Gucy1a2, Asb11, Zfp148, Thrb, Mtmr12, Flrt1, Neurog2, Hs6st2, Trpc5, Poc1b, Rassf9, Ccnj, Nts, Tmem33, Gm9966, Kdm7a, Ergic2, Kcnt2, Agps, Gpr4, Cfdp1,
Fam174a, Rfx3, Mpzl2, Fam199x, Adamts9, Cnga4, Ikzf5, Man1a, Ppm1b, Stk26, Esr1, Htt, Mtm1, Drc5, A930018M24Rik, Dlx2, Syt10, Zfp423, Gad1-ps, Cdc23, Hacd3, Samd5, Tent5a, Mllt3, Cox14,
Abcb7, Cnot6, Erlec1, Nfix, Fam149a, Snx30, Tmem126a, Rab8b, Krr1, Hs3st1, Plxna1, Ttc39b, Vta1, Gad1, Hlf, U2surp, Bahcc1, Zfp661, Lrtm1, Ash1l, Dcun1d4, Spcs3, Cadm3, Arb2a, Zc2hc1c,
Gpr19, Set, Uba3, Rfx4, Ap4e1, Podxl, Orc4, Eps8, St6galnac5, Tnfrsf11a, Npas2, Slitrk5, Hoxb8

microRNA family: miR-216b-5p
